Transcription factor: ARF2 (AT5G62000) (part 3 of 4)
Species: Arabidopsis thaliana
Database: AGRIS AtRegNet

DAP-seq targets, PMID 27203113, continued:
AT5G04420, AIRP1, DOF2.4, AT5G26114, NFC5, MYB76, GAD4, AT2G40700, AT4G13170, AT5G27705, RABH1c, AT1G13190, AT3G28855, AT4G04680, AT2G38790, SHM1, DCP5, RBP47B, AT1G40104, GIP1, AT1G61105, AT3G32210, LAS1, AT5G05040, ZW18,
AT3G15140, MOS1, SK13, AT3G13205, COBL5, AT2G36810, LDL3, AT5G10040, AT1G63540, AT2G23710, AT1G34100, AT5G41250, AT4G06710, AT3G14910, NEDD1, AT3G23940, AT5G25490, AT3G59890, CRK14, AT5G37450, AT3G18870, AT1G73700, AT1G01471, SGB1, ACC2,
MES11, GT72B1, AT1G58235, AT1G07080, BAM1, AT1G29070, AT3G62640, AT2G36260, AT1G30910, AT1G50400, AT5G07675, MIR156e, HB34, IQD23, CYP718, AT5G28150, AT5G27930, AT3G47830, AT5G02430, AT2G24615, CTR1, AT2G43180, NSH5, DEG10, CYP86A2,
AT5G39390, AT4G23635, ATIM, AT5G07910, CFIM-25, GSR2, AT5G47150, AT3G22730, LEA7, AT4G32915, SCRL25, AT4G39050, DAR7, PAS2, WOX2, AT3G19990, AT3G61550, SCPL12, AT4G09160, AT2G04690, AT3G46500, CYCA2;3, AT3G24110, AT5G28240, AT1G13830,
FMO GS-OX1, AT4G03063, AT2G32380, AT3G13770, AT1G05840, AT4G04525, CYP702A3, AT4G03420, BRC1, AT2G23400, AT3G25940, AT5G20820, AT5G38180, AP3, AT5G28960, AT3G59710, MIR160b, AOX1D, AT4G15980, MOS7, LARP1c, UMAMIT17, AT1G21000, AT5G59410, ARR7,
AT5G50136, AT5G04160, AT1G77790, AT5G28672, SLY2, AT2G12470, ERD1, AT3G03776, AT2G20670, AT5G15000, AT3G17830, ERD2B, FBA5, DEAR3, AT2G43375, PAB7, AT4G00160, CHX3, GIP2, AT1G28465, JOSL, AT1G29800, AT5G11500, AT4G14000, AT2G37700,
AT1G26911, AT5G21080, ALA2, AT5G37750, AT2G43460, AT4G38520, SGR9, AT1G80180, AT1G12510, AT3G45680, EIF4B2, PnsB3, AT1G17620, AT5G54420, AT4G13575, AT1G79529, AT1G73890, AT4G32960, AT3G11120, AT4G06639, AT5G14600, SHP1, RAC6, AT4G29103, AUX1,
ZFN3, GPP1, AT3G12190, AT4G32105, AT1G17232, AT1G47660, AT1G20150, PLDGAMMA3, AT4G30780, AT1G37100, AT4G08028, AT1G15400, AT5G51280, SWI3B, AT1G43570, AT4G28240, AT3G26070, AT3G21320, MUB1, AT3G30380, AT3G56880, emb2742, AT3G43550, AT1G68552, AT3G11460,
AT3G30835, TET11, QRT3, AT1G47280, ELF4-L3, AT2G01240, AT5G04830, AT1G19060, AT2G40316, RPL15, AT2G19610, AT1G50880, AT4G17100, YUC2, RLP4, Mfl1, AT5G06990, AT4G13965, ARP, ARI7, EX1, AT5G06260, AT1G51410, AT1G14910, UNE1,
ATHM2, AT4G12740, SRF5, ERF10, AT1G80930, ARI3, AT1G73430, MAP70-2, AT2G18690, AT2G01060, AT3G28350, AT5G56530, AT1G31300, AT2G37440, AT5G37072, ILL6, RDM4, SCRL18, AT4G22190, RIK, AT1G54120, FUT9, AT5G25590, AT1G49610, AT3G24680,
AT1G51870, AT1G02330, AT5G04600, GGPS6, PPI2, EMB25, AT3G05193, AT5G17340, iqd33, AT5G14910, AT3G01880, PHYD, MAPKKK13, AT2G39795, AT5G13470, NIP1, AT1G65560, AT5G56850, ATPC2, AT3G29779, ENODL7, AT3G09830, CIPK21, DRNL, AT1G06730,
AGD1, AT5G49770, AGT3, AT5G45650, MEE50, AT1G09460, PRK3, KCS9, AT1G62510, AT1G67270, BRG1, ORP4A, AT3G59160, AT1G19810, AT1G13200, AT5G47020, AT3G28810, AT1G05280, AT1G72940, CAB1, AT5G10340, UMAMIT45, AT5G32440, UGT76E11, AT5G18404,
AT5G04970, VTI13, AT5G02060, AT4G26542, AT1G33510, CHC1, AT1G50470, MEE56, AT2G32470, AT4G20210, CFM3A, AT4G22580, AT2G36295, AT5G66053, AT1G02391, KIN10, CRK31, AT3G25870, AT5G11425, AT2G15340, AT2G38465, AT3G47295, CKA3, AT4G34550, AT5G28140,
AT2G39750, AT4G08091, BRIZ1, BEN1, AT5G50290, ANT, AT1G58130, NRT2.3, AT1G14680, TTN7, AMS, AT1G65280, AT4G22250, VGD1, AT3G25715, AT5G22791, AT1G29240, AT1G49310, AtCDC48B, CHLM, ALATS, NdhM, ZAT, AT1G52550, NUDX1,
FAO3, GATA11, IDD11, AT5G03420, AT1G61770, AT4G21820, AT3G15935, AT4G16045, AT5G67000, AT2G26695, LSMT-L, AT5G16280, NCED2, PGL1, MED9, TINY2, AT4G33110, AT5G40000, CYP94B1, CYP76C7, ACS5, AT1G35465, AT3G27200, ALDH12A1, AT3G46840,
AT3G24255, AT3G06640, AT2G26050, RABH1a, AT5G55680, AT1G32730, CRF6, AT1G51210, AT5G51920, CAT4, AT5G37070, ABCG18, AT1G78190, ESE3, AT1G33100, AT3G07400, AT5G37160, AT5G29708, CRK3, TCP2, AT5G44860, AT5G33253, AT1G50690, AT4G35985, AT3G15650,
AT1G30921, AT4G34140, UMAMIT32, PHO1, AT3G13229, AT3G30122, MSS1, AT2G32487, AT1G55440, AT5G49690, AT1G64035, AT5G43420, UBP16, AT4G16695, AT3G13140, TASIR-ARF, WRKY54, AT4G38340, PFK4, AL5, AT1G33680, AT3G09120, AT1G24212, AT3G32415, RMF,
AT3G43170, AT3G18560, MPK19, AT1G05950, AT1G71070, AT2G05715, CCT1, AT4G33230, bZIP58, cPT6, MMP, AT3G02030, AT3G16660, AT3G22550, AT1G24256, AT2G04820, AT3G02820, SPT1, ISU2, AT1G64250, ADS2, SHT, AT5G17820, SQE3, AT1G51570,
AT1G18960, ABCG28, AT5G62420, AT5G37381, MES9, CHR34, AT4G17800, GLX2-1, AT2G25565, AT4G05150, AT1G16250, AT1G66210, AT3G28370, BAG2, AT5G11580, TET14, LLG1, BPM1, AT3G09080, NAC076, CYP715A1, CZF1, RIF10, AT4G40030, AT1G73400,
AT5G60140, AT5G43920, AT4G04653, ABCB15, POK1, AT5G48620, ALL1, CcdA, AT2G47630, AT2G46600, AT3G54470, GolS2, TEL2, ABI3, AT1G23890, AT4G05073, AT1G63522, AT3G30300, AT4G24930, AT5G17850, AT2G32235, TBL35, AT1G78180, AT1G16560, AT4G23050,
GPAT7, AT5G53380, AT5G35695, VAMP711, TUB8, AT3G16851, AT4G00005, AT4G03480, AT4G05460, AT1G78030, IWS1, AT2G03740, AT3G42763, AT5G46160, AT5G41755, AT4G10010, AT3G47370, AT5G18380, AT2G43720, AT1G12650, C/VIF2, AT2G44798, AT3G15358, EXT3, Tic62,
AT3G62630, AT5G38960, AT4G22758, UBQ12, FUS9, AT5G03320, ISA1, AT5G28850, AT1G56390, ETFQO, AT4G18280, CIPK12, AT5G18510, AT5G27882, AVA-P2, MBP2, AT4G35733, PAP8, AT1G31040, AT5G62720, RAD5, AT4G30260, AT3G13070, NRPE7, AT4G06697,
AT1G04490, AT4G16330, CLC-C, PR5, AT1G10310, AT5G65480, AT1G42050, RGF9, GSTU10, AT1G17080, PI4K GAMMA 7, MBD13, AT1G76240, AT1G38710, AT1G15290, GSTU16, GolS1, LRL3, AT4G11730, AT1G80400, NIMIN1, AT1G09360, AT5G24240, YUC1, AT4G02090,
AT1G64500, AT2G13830, VHA-A1, AVP1, AS2, UMAMIT36, AT3G27180, TPR15, AT3G22410, SEN1, PTAC2, RGL3, AT3G59120, AT5G43930, AT4G21363, ACA2, AT4G09462, AT1G08050, AT5G10410, AT2G12490, ATFP8, AT2G06922, GSTF4, AT3G02450, AT3G07840,
CEL3, AT5G28145, AT5G47340, AT2G25530, HDG4, AT5G25230, AT1G27570, AT2G28671, SPL8, scpl14, AT5G15780, AT4G07931, AT5G37000, ERF73, AT4G02740, FRS7, AT1G05670, BGLU29, AT5G24170, AT3G29776, MUR1, CLE41, DI21, AT2G07360, AT5G47740,
AT1G46336, AT1G24160, LCR20, AT1G64890, VFB2, CSLA03, AT3G05160, TBL19, KNAT2, BPEp, AUG1, GA20OX3, AT4G18395, PLC8, LTI78, AT2G24530, ARAC5, UTR1, KNATM, NARA5, AT2G15560, AT1G70630, AT3G45540, AT4G31615, AT4G00755,
NRPD2B, AT1G68220, AT5G04550, AT5G62460, AT1G36360, AT3G54740, MMT, AT5G31807, F8H, AT1G06560, AT5G42730, AT5G23100, MES10, CIP4.1, CHR17, AT1G28240, AT2G01913, AT5G16340, FPF1, HBI1, XT1, AT4G03020, AT5G11250, AT3G30705, AT1G18660,
PROT1, GC1, AT3G47680, AT2G13990, AT1G36485, 2-Cys Prx B, MAPKKK18, BETAG4, TCP10, PSB27, AT1G29090, CAX7, UGP1, ESP, ORC1B, PHT1;8, AT5G54095, AT3G14025, CPSF160, AT1G19210, AT3G28840, FIP1, AMY2, AT2G32550, AT4G35820,
IAA13, AT1G47885, AT1G36570, AT3G29773, TTN1, AT3G18940, AT4G03135, AT1G50280, AT3G28790, AT3G51140, AT5G48200, AT3G51090, AGL19, AT4G31115, AT2G43530, AT2G24285, SAG21, TOE3, SS2, HPL1, AT1G43502, AT5G66260, AT4G10170, AT3G16600, AT1G62010,
AT3G43128, ENT6, AT3G29240, AT5G56975, KAS III, CRD1, NIMIN-3, AT2G04305, AT5G16380, AT4G02690, ACR9, AT3G17090, AT5G25500, AT2G04230, AT1G47910, AT4G37180, AT5G62280, AT4G00872, AT5G47790, AT2G07791, bZIP48, AT1G54600, AT4G06642, AT3G03790, AT5G20600,
NSH3, AT4G02655, AT2G05820, sks7, AT4G26960, AT2G04110, AGAL2, MIR157b, LHCB3, AT4G22450, AT4G26030, AT3G28850, AT2G19880, AT5G08630, CXE17, NIP4;2, TBL28, DPB2, AT2G46520, AT4G13996, AT2G35920, IDL4, AT2G47890, AT4G23970, AT1G61415,
AT3G16940, AT1G77400, AT4G26660, AT1G71530, ROC1, PHB1, STY1, CYP705A24, AT3G01930, PHT4;2, AT2G31150, AT5G53588, AT3G15960, AT1G29670, AT1G35210, UMAMIT16-psi, AT1G28180, RBP-DR1, G6PD1, XIK, AT4G18840, AT5G46530, AT4G12275, AT1G77010, AT3G49051,
AT4G06565, AT2G32490, AT5G12410, AT5G51680, HCF136, CPISCA, AT1G63600, PIN6, AT3G55720, CPK26, TLP-3, LCR81, WAVH1, GSTT3, BG5, HIPP20, CYCD4;2, TPPE, TRM18, GNC, AT5G41300, EB1B, U2.4, ARFB1A, LOG9,
Erv1, RH1, AT1G28070, AT3G53850, AT4G09565, AT1G29660, AT5G63280, AT4G24970, AT2G47610, AT4G39970, CNX3, RPS4, AT3G16960, SKS6, PYL7, AT5G58540, OVA6, ProT3, AT1G07840, AT1G44382, AT3G59640, AT5G42460, BHLH32, AT5G03495, AT5G59830,
AT1G16680, emb1345, AT1G52560, AT5G38720, AT1G68440, AT5G24200, AT4G36680, AT1G47440, HK5, CCR1, AT4G15953, AT3G50376, AT1G76110, AT4G23610, AT5G26300, AT5G46990, AT5G14880, PTB3, AT1G56423, AT2G03750, OSM34, AT2G28680, AT2G23840, ALDH3H1, AT3G07070,
AT5G25000, AT4G04404, TI2, AT1G65295, AT2G14570, AT1G56730, PRPS20, AT2G22080, AT5G27345, AT1G32700, ATG6, AT4G28840, NRT1:2, AT4G34090, AT5G53144, AT5G42740, MYB70, AT5G60260, TET16, AT1G56020, VIP2, AT1G61065, LTI65, EDS1, AT5G35341,
SPT, AT1G75360, COR47, AT5G28288, AT3G07940, SCRL23, HSF3, AT4G24160, PSRP2, AT5G28160, AT2G47790, AT1G25510, AT3G48970, AT5G12980, AT3G02290, AT5G57410, AT3G08880, NDA2, CYP81F2, AT4G17670, AT1G69170, EP3, AT3G33595, AT3G60610, FKBP53,
NADP-ME1, AT1G02470, AT4G28460, NFXL2, AT2G42425, AT2G20620, AT2G06562, AT1G30070, FTSZ1-1, AT1G16750, AT2G06555, PHT1;1, SCL3, AT1G77600, AT2G32415, AT1G17600, FUT5, EXO70E1, AT2G25650, AT1G01115, AT3G43230, AT2G40230, AT5G23700, KAT2, COR413-PM1,
RHA2A, PERK8, HDA2, AT1G55152, SYP121, AT1G03260, AT2G14510, CYP81D2, AT3G57450, OWL1, AT3G26730, AT2G16245, AT2G46572, TBL33, AT3G13610, AT3G22180, TED4, CCD8, HBT, AT4G02760, AT1G65760, PPD6, AT1G59960, AT1G12290, TTL4,
AT1G29179, AT3G23960, AT3G28450, AT3G62455, RAB28, AT5G17370, LecRK-I.9, AT5G42840, ASP3, AT1G76580, AT3G30247, AT5G16210, AT2G35345, AT4G36600, AT3G58550, AT1G76705, ILA, AT4G33120, AT4G21920, AT1G30140, CUC2, EXPA5, AT5G35698, AT1G50930, AT3G43715,
AT3G62430, ITN1, AT4G33970, LSH3, AT1G17350, FRO8, MIR856, AT2G30480, AT3G61410, FZR2, AT3G57200, AT1G48960, UBC4, AT5G60000, AT3G11402, AT1G69420, AT3G24710, AT3G30520, AT1G78990, AT3G11470, AT5G04210, AT2G10605, AT5G55620, RAB1A, AT4G13470,
PBS1, ASG7, RPB5C, PUP14, AT5G10130, AT1G69580, AT2G43700, RAP2.6, AT4G23330, AT5G01280, AT1G10640, ATS, ACS8, AT3G23350, AT2G41910, XRCC2, AT5G05240, AT1G26290, AT1G11390, AT3G28155, AT2G17043, AT5G19860, AT2G24650, AT2G41890, LINC4,
AT1G35450, AT3G61678, AT1G09665, AT1G48610, AT5G53135, AT5G25800, AT3G60920, AT1G17400, TMN1, AT4G11745, AT3G56540, IQD24, AT4G35690, AT1G23100, AT3G56680, AT5G06590, ABA3, AT5G09800, HK1, SCN1, TCP14, AT2G01680, AT5G36010, AT1G19600, AT5G37970,
SULTR3;2, ATGA2OX1, AT1G33470, AT5G24830, AT2G02795, AT1G78895, EMB1241, AT4G05584, GLR2.9, AT1G32090, AK-HSDH II, AT2G03010, FRO2, RACK1B_AT, AT3G29130, AT5G02670, AT1G66100, CXE18, CLC-B, emb2735, AT1G42385, AT5G28237, AT5G51730, AT1G69160, TRH1,
PRP4, AT1G66440, AT5G03060, AT3G52530, TPR9, CKL13, AT1G57690, AT3G17620, LBD16, AT5G09430, AT2G17490, MYB69, ELIP1, AT1G12450, AT1G58050, AT5G50060, AT3G32047, KEU, CXIP1, AT3G43980, AT5G60310, AT5G45220, AT5G02220, AT2G26620, AT3G19250,
CYP71B5, CYP82G1, AT1G72210, AT1G49220, AT1G26190, AT1G67920, DFD, AT1G46552, RPSAb, AT1G44990, AT5G41660, MRH6, PHIP1, HB53, AT4G24310, IDD5, NAC047, SNZ, AT4G13680, AT4G14780, AT2G22955, AT1G46554, UBC13, GRP3S, AT2G01580,
CPK18, PFT1, AT3G58440, MIOX2, AGP24, AT2G19100, AT3G18350, AT4G04276, AGP12, AT1G16500, AT5G09462, AT5G14890, AT1G65090, CPK31, AT3G51570, PLC1, AT3G59940, GUS3, MEE55, AT2G42190, AT3G61420, AT3G26800, AT4G26365, AT1G25430, AT5G37360,
AT5G67640, AT1G41870, AT1G65642, AT2G11850, AT2G38010, AT5G51030, STT3A, MEF8, AT3G56750, AT1G26660, NRT1.5, AT2G36350, AT3G24490, AT5G39840, Phox3, AT5G28830, AT5G37732, APX3, iqd21, scpl22, AT3G57965, AT3G44780, AT3G61260, TPPG, ATAUX2-11,
SHR, AT1G35060, AT4G24840, SUVH6, JAZ3, RLP38, ARF19, AT5G62750, ERF12, AT5G61550, AT4G14290, AT1G05615, ERS1, CID5, AT2G28620, AT3G12590, AT1G67340, AT2G30780, AT3G45430, AT5G28076, AT4G16745, AT3G56390, AT5G37080, AT5G20950, AT5G50760,
AT4G18450, ABF4, AT1G67700, CPR5, GOS12, LTP4, CCD7, AT5G19473, RGP4, AT4G17718, AT4G38100, AT4G07031, AT1G03910, AT3G46600, AT3G48208, AT5G16810, AT3G25210, AT3G48120, AT2G25730, PERK4, HY5, SIGE, ERD10, AT1G27420, AT5G54865,
CPSUFE, TRM33, AT1G60060, RALFL26, AT2G36680, ABCA1, AT4G31170, AT5G28060, PORA, XID, AT4G01960, GTR2, AT5G60553, AT3G44267, NF-YA3, AT2G04090, FUT11, CDPK1, EBP, RL6, AT5G54045, PUB26, ARI10, CESA6, ABCG11,
AT1G09483, RbcX1, LON1, AT4G15120, AP19, AT3G24517, INVH, ARF21, AT2G27720, AT3G09915, AT1G69520, AT5G35798, AT3G53600, AT2G39390, NF-YB12, AT5G50335, AT4G06612, PLPB, AT3G20390, AT5G49448, AT1G75230, AT4G08460, AT3G56260, scpl17, GalAK,
AT4G34540, EMB2771, AT1G71015, SIS, AT2G21110, AT1G54310, WSIP2, AT3G13600, AT5G04310, AT5G41109, AT5G60070, AT5G20860, CYP705A3, WRKY72, AT3G53960, ZFP4, PIP1;4, AT1G62870, AT1G05805, AT1G53430, AT3G62570, AT1G02420, AT2G44940, CSLD2, AT2G28060,
AT4G02220, EMB2369, emb1381, MYB37, NBR1, AT1G44180, MYB57, AT4G25433, AT2G38152, AT1G60360, SLO1, JRG21, PHYC, AT3G30724, AT2G34750, PMZ, AT5G27845, AT5G02730, AT4G02541, AT1G63580, ALPHA-SNAP1, AT1G23200, RAPTOR1, EXPA4, KIN11,
ARABIDILLO-2, AT5G55770, AT3G52490, AT2G17300, PGSIP7, DOF4.3, SBP1, TOC1, AT3G23160, AT1G76380, ALC, AT1G21470, AT5G42070, AT1G48730, CYP77A5P, AT5G15140, AT4G22170, AT1G30170, AT3G17845, AT1G61270, AT1G71680, AT1G30860, AT5G51795, AT3G50190, SCRL15,
ATL3, AT3G20720, PGSIP8, AT5G46500, AT3G27490, AT1G11100, NUA, AT1G35180, HISN5B, AT4G15710, AT1G55035, AT1G02630, AT5G24050, GT-1, AT2G35765, bZIP23, ALDH2B7, MYB113, AT1G15650, AT5G27980, AT3G12030, AT3G01142, AT3G61240, AT1G59453, AT2G29070,
AT4G10060, AT2G06830, CLE25, AT2G25260, MIR868, AT4G11440, CID4, AT1G64600, VPS54, HSFA7A, AT3G09020, AT5G11090, UGLYAH, AT2G43465, AT5G08560, AT5G48350, MIR824, WRKY21, AT1G11540, XIH, KNAT4, AT1G67120, DRP3B, AT3G09190, AT2G04570,
AT3G24200, ROC7, AT3G42800, ALB1, AT4G33180, AT1G67856, AT1G02160, AT1G13640, CSLG1, AT4G19510, AT5G46873, AT3G45830, Tic32-IVa, AT5G28970, AT5G37790, AT3G55350, MYB73, AT4G07750, AT5G35738, PROT2, AT2G37930, AT1G34250, AT3G03670, PPD1, AT4G22430,
AT5G26290, Toc90, PATL1, AT1G38131, AT5G03090, FIM5, AT1G08592, AT2G41150, AMT1;2, PRA1.B5, EICBP.B, AT5G28928, AT2G25052, PAA1, A/N-InvC, KUP6, AT2G25780, TPS14, AT1G31319, AT1G13460, AT2G02780, AT1G16022, AT3G32930, PLSP1, WRKY42,
BG3, AT5G28285, AT2G47200, AT2G31990, AT1G23530, AT5G13070, AT5G64010, AT5G57580, ATCSLB05, AT5G60370, AT3G24250, AT3G12760, AT2G24230, XIC, AT4G07950, UP6, SMZ, AT1G72410, AT3G05415, AT2G12100, AT1G77620, AT1G20990, RSH2, XPO1B, AGF1,
AT1G51745, AT5G05820, APK, AT4G09970, AGL80, bZIP6, AT3G22250, AT2G27402, BZIP28, AT2G26120, AT2G23093, AT1G10110, AT5G61050, SVP, AT1G34580, AT2G24250, SLP3, AT3G45775, LBD5, AT4G32630, RD26, PFA-DSP1, TMT1, BIG, AGL23,
UTR2, AT3G14320, AT1G04985, AT1G52950, AT3G05070, LOX5, AT5G31770, LCR2, STZ, AT3G29033, AT4G07408, NINJA, ATL2, AT1G30020, AT2G39320, AT5G52700, AT5G49215, AT1G31030, AT3G26605, AT2G19400, AT4G11410, AT4G00040, RGF5, GRF1, CHR40,
AT3G47400, AT5G03545, LYM2, AT2G21780, AT5G54520, AT1G53815, MIR168a, LRP1, AT3G63360, AT4G32480, AT2G01400, HB31, CYP72A15, APRL5, ZAR1, RAB7A, AT3G60961, LSH2, AT5G29020, BIN2, DEAR2, AT2G43590, AT3G61280, ST4C, AT2G06230,
AT5G61880, AT2G06710, PCC1, AT2G19850, AT2G32970, DIM1A, AT5G44830, AT1G74150, AT3G45755, AGL36, AT1G78420, VPS45, AT4G03935, LCR29, MRN1, AT1G50630, AT1G03580, AT2G03950, AT5G24340, ALY4, AT5G05430, AT1G33500, AT4G34950, AT4G17780, MIR165a,
AT5G13260, AT5G47030, HOL2, CAMBP25, RABH1d, VSR6, AT2G20790, RSH4, SNAP29, NF-YC11, AT1G68140, AT4G39360, AT5G25425, GCR1, FAB1B, AT1G48870, AT4G15820, AT4G19240, PAB2, AT5G35965, AT5G56544, AO4, RBOHD, UGP3, AT2G28870,
AT1G41896, AT5G45730, AT1G33930, FRS9, EXPA14, AT1G51910, PRR2, AT4G13210, AT1G33750, SNL2, AT3G10990, AT3G18340, GH9C2, AT2G17740, AT1G29680, UMAMIT47, UXS1, ATXR6, ENT4, AT1G41750, BCAT3, RGP3, AT5G22150, XTH33, AT1G23830,
UGT73D1, AT3G10320, J3, AT1G44075, CAX9, PAO5, AT3G59450, TOPP5, AT2G04280, CESA5, CYP735A2, AT1G11362, AT1G72700, AT5G39865, BCA4, HB-1, RFR1, BIP3, AT5G23575, AT3G26750, AT5G43175, AT5G44270, AT4G39230, AT2G13970, CYCD4;1,
UPL6, HSP70, SWEET13, AT1G64590, MPK4, GLR2.1, NF-YA9, AT1G09800, ROC2, AT3G56470, AT4G04632, AT3G60730, PFD6, AT1G68570, CER7, AT2G31005, AT3G20920, AT3G58660, AT2G05550, AT2G42060, APR1, AT1G78450, AT4G04925, DELTA-TIP, AT2G10150,
AT3G06433, FUT2, AT5G54030, BZIP9, pde194, NTT, AT3G10680, CPK16, AT3G22620, TBL16, ESP1, TIC, AT3G45490, AT1G29060, AT2G28625, AT5G02440, AT5G26080, AT1G33180, COPT4, AT1G71490, CSI1, ARF10, MLP43, TRM20, GGH1,
TT2, SMC6A, AT1G36060, AT5G48530, AT5G17830, AT2G02590, AL4, AT3G56060, HAP13, AT5G04810, AT4G22753, AT1G04840, AT3G61750, AT1G42600, MYB93, AT3G51940, AT3G52905, AT2G07790, DRP4C, AT5G26360, AT3G61198, SYP42, AT5G46930, LST8-2, AT5G14210,
AT5G53140, AT1G69190, AT1G77855, PRP40B, AT1G02600, BGLU10, AGL94, AT5G41960, AT2G31141, AT1G26740, AT5G29613, TSM1, MDHAR, AT5G08650, TDR1, AT3G28216, AT3G15890, AT2G26511, REM22, CID9, TOM6, EMB1691, ASL9, AT1G16000, AT3G28570,
AT1G02270, PRMT10, LSH4, AT5G01960, AT4G09587, AT3G01710, AT1G65080, AT4G34760, AT2G40920, SPPL2, AT2G39160, AT4G03260, AT1G72200, AT5G44400, AT4G29790, HB33, AT1G68568, NF-YC8, AT2G17410, AT1G80280, AT1G64650, AT2G05400, AT2G42990, NF-YA2, AT1G28120,
AT1G36330, PAKRP1, AT1G35830, AT5G16730, AT1G27700, AT2G19270, AT1G53023, AT1G62080, AT5G07950, Tic20-I, CRK13, AT3G49070, XLG3, AT1G16630, MEE27, MYB98, AT5G47440, AT3G20640, AT1G70944, AT4G17390, AT1G04040, AT1G63490, PP2-B15, CMPG2, ERF14,
AT5G58375, JAZ6, GSL09, AT1G31720, GA2OX6, MIR157a, AT2G46780, AT5G48270, SPHK2, AT1G58120, LOH2, AT1G64385, TBL24, BGLU34, AT5G11416, CLPP5, AT3G21338, AT5G66960, AT3G59052, AT2G24330, RVE2, PPD5, TCL2, AT1G24420, XCT,
AT3G17998, AT5G45210, AT1G80870, AT3G16117, AT1G59833, RXF26, ABCE1, MAPKKK16, MEKK1, XTH20, AT1G35255, POM1, AT5G27230, EHD1, TSC10A, AT5G19510, FLA2, AT3G28670, U6-1, AT1G48890, AT3G32112, HSL1, AT1G73600, AT1G33785, AT4G33900,
RTFL2, AT3G21945, AXL, LOG1, CYP79B2, Cand8, AT1G18265, BB, AT5G38910, AT3G16280, RAP2.9, LCR15, AT5G24080, AT4G12840, AT3G07010, FER2, AT5G40040, AT1G64330, AT5G09270, CEP3, AT1G22110, AT1G47610, AT4G15030, AT3G54750, AT2G24420,
AT2G13290, VAR2, AT1G22720, AT3G01185, CXIP2, AT1G70750, AT4G34930, AT2G06845, AT2G31810, BZO2H3, AT4G06477, MIF1, AT5G35725, MEE34, CNX5, AT1G11670, AT1G09900, AT5G57130, AT2G03490, AT1G80030, AT4G05060, AT5G31821, TCH3, CNX7, AT2G43371,
AT1G49350, GTG1, YAK1, AT4G23540, UMAMIT29, AT4G12100, NHL25, AT1G80640, AT3G52070, AT5G55340, ACR3, AT4G24700, AT4G05136, RLP1, AT1G77060, AT3G14740, HXK1, UBP14, OFP14, AT3G29410, AT3G48960, AT3G51210, PGR5, AT4G30825, NRPB3,
AT5G53850, AT3G61660, AT1G20405, AT5G24155, AT1G43860, UMAMIT24, AT1G35340, AT3G29110, AT4G32290, AT4G14661, AT5G62910, AT1G52600, AT4G03740, XTH1, TIM50, AT2G15025, AT1G13970, GA20OX2, FY, AT3G22345, MAP65-7, AT3G02280, WAT1, HA11, AT4G33390,
CYCD3;1, AT3G48770, MUM4, AT3G30800, ABCB13, AT3G45120, OTP51, AT3G30400, AT2G15170, AT1G74940, PHOT2, AT5G05320, GID1B, AT4G17660, LUP5, AT1G71430, AT5G44290, AT3G04170, AT1G22860, OMTF3, SCL14, TTG1, AT3G57580, AT3G58193, AT1G60770,
AT5G41614, AT5G66780, PGSIP4, SAP, AT5G59260, AT3G29300, AT1G33607, VPS26A, AT4G16580, AT4G30330, AT2G32630, XTH24, AT1G26750, AT3G53550, AT2G31018, CNI1, MSRB1, AT4G13970, XXT5, PMEPCRF, AT2G45670, PP2CA, AT5G17840, AT1G58460, AT5G39670,
AT3G26612, AT3G43320, PERK1, AT2G46494, RHD3, AT4G32510, ELIP2, AT1G59770, SPDS1, AT1G52540, AT3G22968, CHX10, AT2G41710, KLCR1, AT1G72840, CPSF73-II, AT1G24265, AT2G03510, KLCR2, OCT5, NET2D, AT1G33090, PUP5, AT1G08900, ABCA11,
GTR1, AT3G57958, AT1G33880, AT5G56880, CYSD2, AT2G01630, HMA4, GLN1;5, PARP1, AT4G26675, AT1G33600, GAUT1, BLT, AT3G58676, UCC1, SAR1, AT3G06530, AT2G19796, AT5G49580, AT2G28480, AT5G60760, AT5G18130, AT3G53820, AT2G42955, AT1G02681,
AT3G10840, AT4G24820, AT5G61090, CRCK2, AT2G28980, AT2G39130, Rap2.6L, AT1G76065, ACT8, CRF11, AT3G06330, AT4G17010, AT1G35780, AT5G06970, TPPI, GA2, ECA3, AT2G20600, AT1G30660, AT4G19530, AT5G53451, MIR160a, IAA19, RABA1i, XTH32,
AT2G42005, DJ1C, AT5G11940, TLP5, MIR171a, AT2G19870, AT1G78040, EDA32, AT4G35070, AT1G77520, AT3G11930, AT2G43140, AT1G64107, AT4G10050, PCN, AT3G50210, AP2, AT1G13500, AGO4, KDTA, ZW2, RABC2A, MYC3, AT1G29740, AT3G06710,
NF-YA10, PDF1A, TBL4, AT3G07300, AT3G28510, AT1G63560, CO, AT1G34530, NodGS, AT5G50012, CHUP1, AT3G31970, PUB14, AAE13, AT5G25510, AT2G23755, AT5G57400, AT2G04580, P5CR, CIPK20, WOX5, AT1G58590, PK1, AT2G27080, AT2G40510,
AT5G52650, ADT4, AT2G40745, AT2G40280, AT5G62623, TRZ4, AT2G44995, UGE2, LOG4, AT1G05870, ECS1, AT3G32975, AGD2, APD4, MIF2, EIF4G, MLP34, IQD31, AT1G60910, SK5, AT1G22350, AT3G03460, EMB3131, AT1G10095, AT1G44478,
IAA14, NIMIN-2, AT3G28270, AT1G79210, ROC3, AT1G60110, TBL14, AT2G27770, ASPG1, AT3G30820, AT2G10460, AT2G05690, AT4G14342, AT4G10410, AT1G20720, AT5G14480, AT5G58400, AT2G41705, AT1G01500, BNQ3, AT1G23074, AT1G56233, HB-3, XYL1, AT2G27389,
AT1G54260, AT4G10390, CYCB2;3, SWEETIE, PAR2, AT2G22270, MCM9, AT3G03060, ERD5, BAM3, AT1G70880, AT2G44640, AT1G14970, AT5G41810, cwINV6, AT2G05970, AT3G05936, CPN20, SGR5, NAC101, AT5G25040, AT4G01030, CYCJ18, AT1G31450, AT2G35945,
AT1G67350, ATS1, AT1G56480, AT-HSFB2B, CYP79C1, AT1G19390, AT1G19860, MED21, PUB17, AT3G23420, GCT, AT5G38580, E2F1, AT4G28811, AT4G36105, AT3G12915, GAPC1, PHT1;4, AT5G56260, AT1G58220, AT1G30282, AT5G22820, SPP1, AT1G79970, AT3G21530,
MIR390b, AT3G53250, AT4G10870, AT2G18150, AT1G58643, APT3, AGL91, MPS1, MAP70-3, CYP96A3, LON3, AT2G36340, AT5G47540, AT1G53350, NRPB10, AT3G19540, AT4G05490, GTC2, AT5G23510, AT4G13990, AFO, AT1G35333, AAH, GT13, AT2G40720,
AT4G08020, AT1G51172, AT3G11180, AT2G18670, AT2G41451, AT4G37830, AT5G64342, AT1G08440, AT5G53410, AT2G25310, AT4G11860, AT3G28243, OHP2, AT4G07862, PAP2, AT3G16840, TIP2;2, AT1G60890, AT1G67328, AT3G62907, AT5G11140, AT1G32172, DEK1, AT1G57906, CNGC14,
ARP2, FRS11, AT1G61960, AT5G11460, PTAC17, FP3, AT3G54450, HB40, AT1G12451, IAGLU, CYP79F2, AT4G03940, OPT3, GOX1, WRKY35, MIR169f, AT1G60480, TPC1, AT4G29890, AT2G47720, AT1G32190, AT5G25820, AT1G78020, BETA-OHASE 1, AT5G23520
